Organism: Arabidopsis thaliana
Source: AGRIS AtRegNet

Confirmed direct targets, PMID 25533953 (10):
AT3G23090, AT4G28370, BGLU46, CESA4, IRX3, IRX9, LAC17, MYB52, PGSIP3, RIC2

Transcription factor: AT2G21230
